uniporter activity
Rattus norvegicus, Gene Ontology annotations

Catalysis of the transport of a single molecular species across a membrane; transport is independent of the movement of any other molecular species.

Identifier: GO:0015292
Synonyms: facilitated diffusion carrier; single-species transporter activity
Parent terms: is a secondary active transmembrane transporter activity
Child terms with annotated genes: hexose uniporter activity (1); membrane potential driven uniporter activity (5); dipeptide uniporter activity (1)
Aspect: molecular function
Evidence codes: IBA biological aspect of ancestor; IDA direct assay; IEA electronic annotation; IMP mutant phenotype; ISO sequence orthology; ISS sequence or structural similarity

Genes annotated directly (2):
- Mcu (mitochondrial calcium uniporter): enables, IDA PMID:16920631; IMP PMID:22425903; IBA; IEA; 1 more
- Slc16a12 (solute carrier family 16, member 12): enables, ISS; IEA; ISO

Further genes annotated to more specific terms (7):
- Slc2a4 (solute carrier family 2 member 4)
- Ucp2 (uncoupling protein 2)
- Slc17a9 (solute carrier family 17 member 9)
- Slc17a6 (solute carrier family 17 member 6)
- Slc17a8 (solute carrier family 17 member 8)
- Mfsd1 (major facilitator superfamily domain containing 1)
- Slc17a7 (solute carrier family 17 member 7)
